Organism: Homo sapiens
Source: Human Phenotype Ontology gene annotations

Genes with this phenotype in their diseases (5):
- ARSB (arylsulfatase B): mucopolysaccharidosis type 6 (OMIM:253200)
- DYM (dymeclin): Smith-McCort dysplasia 1 (OMIM:607326); Dyggve-Melchior-Clausen disease (ORPHA:239, frequent)
- GLB1 (galactosidase beta 1): GM1 gangliosidosis type 3 (OMIM:230650)
- LAMA5 (laminin subunit alpha 5): bent bone dysplasia syndrome 2 (OMIM:620076, 3/3)
- LRP1 (LDL receptor related protein 1): developmental dysplasia of the hip 3 (OMIM:620690)

Phenotype: Hypoplastic acetabulae
Underdeveloped acetabulae.
Identifier: HP:0003274
Synonyms: Acetabular hypoplasia; Hypoplastic acetabula
Parent terms: is a Abnormal acetabulum morphology
